nsl complex
Homo sapiens, Harmonizome dataset COMPARTMENTS Text-mining Protein Localization Evidence Scores

A histone acetyltransferase complex that catalyzes the acetylation of a histone H4 lysine residues at several positions. In human, it contains the catalytic subunit MOF, NSL1/KIAA1267, NSL2/KANSL2, NSL3/KANSL3, MCRS1, PHF20, OGT1, WDR5 and HCF1. (Gene Ontology, GO_0044545)

Set type: cellular component
Association: protein-cellular component associations from automated text-mining of biomedical literature
Measurement: association by text-mining

Genes (49):
TMEM54 MCRS1 KAT8 WDR5 JTB EBP NANS HCFC1 NSL1 MOCS2 RBBP5 ELOVL4 ANKRD2 CPSF4 B4GALNT2 NBPF1 LDHA MAGEA3 SETD7 TBP MSL2 BEST1 H4C15 H4C2 H4C12
H4C1 H4C5 H4C4 H4C3 H4C9 H4C11 H4C8 H4C14 H4C16 H4C6 H4C13 OXT TAF8 GTF2B ATN1 NUP98 OPA1 MGP IMMT AQP1 SPG7 HMGA2 MATK CYP21A2
